PMC6924273-JLB-105-603-s001.docx-2-AAK1 AAK1
Homo sapiens, Enrichr library Rummagene kinases

Study: PMC6924273
Set type: gene sets mined from supplementary tables of open-access papers
Resource: https://rummagene.com/

Genes (39):
ACTN1, ACVR2B, ADA, ADRB2, ANK3, ANXA1, APBA2, AQP3, ATP1A1, BAG3, BCL11B, BIN2, BUB1B, CAMK4, CCL5, CCND2, CCR7, CD2, CD247, CD27, CD28, CD3D, CD3E, CD3G, CD4,
CD40, CD40LG, CD5, CD6, CD69, CD80, CD8A, CD8B, CD8B2, CDC14A, CDC25B, CDR2, CISH, NOL4L
